Organism: Rattus norvegicus
Source: Gene Ontology annotations
Aspect: molecular function
Evidence codes: ISO sequence orthology; ISS sequence or structural similarity

Genes annotated directly (1):
- Mtrr (5-methyltetrahydrofolate-homocysteine methyltransferase reductase): enables, ISS; ISO

Shown not to apply (1):
- Steap1 (STEAP family member 1): enables, ISO

Further genes annotated to more specific terms (4):
Mmachc, Steap2, Steap4, Steap3

GO term: oxidoreductase activity, acting on metal ions, NAD or NADP as acceptor
Catalysis of an oxidation-reduction in which the metal ion is reduced and NAD+ or NADP+ acts as an electron acceptor.
Identifier: GO:0016723
Parent terms: is a oxidoreductase activity, acting on metal ions
Child terms with annotated genes: cupric reductase (NADH) activity (3); [methionine synthase] reductase (NADPH) activity (1); cyanocobalamin reductase (cyanide-eliminating) (NADP+) activity (1); ferric iron reductase activity (3)
